microRNA: gga-miR-12234-3p
Species: Gallus gallus
Database: miRDB v6.0
Method: targets predicted by MirTarget, scored from 50 to 100; a score above 80 is most likely real

Predicted targets, score 80 to 90 (109):
ADGRV1, ADRA2C, AGMO, AKR1B10, ARID1B, ATP2A2, AvBD8, BFAR, BRCA1, CBX8, CHSY1, CMC2, CNIH1, CSNK1G2, CTBS, DAB2, DCK2, DLK2, DMAP1, DNALI1, DOLK, EFCAB10, EGFR, ELL2, EXOC2,
FAM105A, FAM126B, FAM76B, FANCL, FAT4, FBXW11, FBXW7, FN1, FOPNL, FUT9, GLDC, GPBP1L1, GRM5, HDAC9, HDHD5L, HOXA4, HS3ST5, IFT70A, IL17REL, KATNB1, KCNT2, KDELR2, KIZ, LATS1, LCT,
LEPROT, LOC101750517, LOC107056693, LRRC49, LRRC8D, MAML1, MAN2A1, MCF2, MDH1, METTL10, MFSD8, MINAR1, MOB3B, MPLKIP, MSL3, NCOA2, NFAT5, NFATC3, PCDH10, PCDH11X, PDPN, PITPNM3, PLCE1, PLPPR4, PMCH,
PRKCZ, PTBP3, PTCHD1, RAB35, RBM3, RERE, RFC3, RNF208, RPRD2, SAXO2, SCN1A, SERHL, SGCD, SLC27A6, SLC44A5, SOCS3, SPOPL, SRI, ST3GAL4, TACR3, TAF2, TEAD1, TIMP4, TM9SF3, TMEM245,
TUBGCP5, UBE2J1, UBL3, UBR3, UBTD2, XPO1, ZFC3H1, ZNRF1, ZNRF3

Predicted targets, score 90 to 100 (49):
- IL4R (interleukin 4 receptor)
- WDR89 (WD repeat domain 89)
- E2F4 (E2F transcription factor 4)
- OXCT1 (3-oxoacid CoA-transferase 1)
- LRP2 (LDL receptor related protein 2)
- BEND3 (BEN domain containing 3)
- PNN (pinin, desmosome associated protein)
- FAM234B (family with sequence similarity 234 member B)
- DUSP14 (dual specificity phosphatase 14)
- RB1CC1 (RB1 inducible coiled-coil 1)
- PHF3 (PHD finger protein 3)
- DIAPH2 (diaphanous related formin 2)
- ARHGAP33 (Rho GTPase activating protein 33)
- RBM46 (RNA binding motif protein 46)
- SGMS1 (sphingomyelin synthase 1)
- PPP1R3A (protein phosphatase 1 regulatory subunit 3A)
- KLF12 (Kruppel-like factor 12)
- CBLN3 (cerebellin 3 precursor)
- MAP3K15 (mitogen-activated protein kinase kinase kinase 15)
- C1QTNF3 (C1q and TNF related 3)
- RASEF (RAS and EF-hand domain containing)
- SLITRK4 (SLIT and NTRK like family member 4)
- TDRP (testis development related protein)
- CCDC110 (coiled-coil domain containing 110)
- ZNF503 (zinc finger protein 503)
- EPYC (epiphycan)
- CACNA2D1 (calcium voltage-gated channel auxiliary subunit alpha2delta 1)
- HACD3 (3-hydroxyacyl-CoA dehydratase 3)
- PAK3 (p21 (RAC1) activated kinase 3)
- TMEM55A (transmembrane protein 55A)
- SLC4A1AP (solute carrier family 4 member 1 adaptor protein)
- THNSL1 (threonine synthase like 1)
- B3GALT2 (beta-1,3-galactosyltransferase 2)
- LARP4B (La ribonucleoprotein domain family member 4B)
- ATF7IP (activating transcription factor 7 interacting protein)
- SMYD2 (SET and MYND domain containing 2)
- ZC3H7A (zinc finger CCCH-type containing 7A)
- ELAVL1 (ELAV like RNA binding protein 1)
- CFAP36 (cilia and flagella associated protein 36)
- ANO1 (anoctamin 1)
- SCYL3 (SCY1 like pseudokinase 3)
- CFAP69 (cilia and flagella associated protein 69)
- AURKB (aurora kinase B)
- LOC420992 (uncharacterized LOC420992)
- WWOX (WW domain containing oxidoreductase)
- FAM13C (family with sequence similarity 13 member C)
- NOBOX (NOBOX oogenesis homeobox)
- LRRTM3 (leucine rich repeat transmembrane neuronal 3)
- PDCD2 (programmed cell death 2)

Transcript models since retired from RefSeq, score 80 or more (97):
XM_015283371, XM_015287200, XM_015281426, XM_015292286, XM_015283659, XM_015289467, XM_015282219, XM_015284958, XM_015291008, XM_015292536, XM_015282045, XM_015284948, XM_015288024, XM_015280718, XM_015286869, XM_015299669, XM_015287207, XM_015284547, XM_015282382, XM_015275474, XM_015287337, XM_004939071, XM_015275478, XM_015292584, XM_015283773,
XM_015298619, XM_015284853, XM_004941941, XM_015285097, XM_015281427, XM_015288829, XM_420249, XM_015283950, XM_015278519, XM_004940455, XM_015282141, XM_015288097, XM_015287271, XM_015284583, XM_417224, XM_422352, XM_015292586, XM_015284968, XM_004942764, XM_015289831, XM_015280552, XM_004944356, XM_015293595, XM_015279796, XM_015292281,
XM_015299565, XM_015281966, XM_015284851, XM_015283951, XM_015298108, XM_015281424, XM_015283367, XM_015283373, XM_015274672, XM_015279789, XM_015283364, XM_004940702, XM_015276643, XM_004936566, XM_015292292, XM_015283435, XM_015282383, XM_015282047, XM_004949588, XM_004941529, XM_015293597, XM_015284849, XM_015289468, XM_015283370, XM_015283369,
XM_015279794, XM_015299562, XM_015298312, XM_015289465, XM_015299670, XM_015281423, XM_015299563, XM_015280062, XM_015284850, XM_015286870, XM_015297142, XM_015292585, XM_004935407, XM_015284847, XM_416996, XM_015284848, XM_015286025, XM_015287202, XM_015292588, XM_015283365, XM_015286871, XM_015294277
